HP_THYROID_CARCINOMA
Homo sapiens, MSigDB 2026.2.Hs, Human Phenotype Ontology

Thyroid carcinoma. The presence of a carcinoma of the thyroid gland. [https://orcid.org/0000-0002-0736-9199]

Exact source: HP:0002890

Members (51):
ARID1B, MINPP1, NKX2-1, SMARCC2, CDC73, FAS, APC, SMARCA4, FOXI1, FLCN, KCNJ10, WRN, SLC26A4, CASP10, NRAS, PRKAR1A, RET, TP53, CDKN1B, SEC23B, PRDM10, PTEN, KEAP1, DPF2, BMPR1A,
CHEK2, ARID1A, CDKN2B, FASLG, HABP2, MDM2, SMARCD1, SOX4, DICER1, CDKN2A, NF1, SMARCE1, MEN1, JAG1, HRAS, TG, GREM1, SOX11, FOXE1, NTRK1, ARID2, HEPACAM, SRGAP1, PDE11A, SMARCB1,
AKT1
